# D-amino acid catabolic process

Organism: Macaca mulatta
Source: Gene Ontology annotations
Aspect: biological process
Evidence codes: IBA biological aspect of ancestor; IEA electronic annotation

The chemical reactions and pathways resulting in the breakdown of D-amino acids, the D-enantiomers of amino acids.

Genes annotated directly (2):
- DAO (D-amino acid oxidase): involved in, IEA
- DDO (D-aspartate oxidase): involved in, IEA; IBA

Identifier: GO:0019478
Synonyms: D-amino acid breakdown; D-amino acid catabolism; D-amino acid degradation
Parent terms: is a amino acid catabolic process; is a non-proteinogenic amino acid catabolic process
Child terms with annotated genes: D-serine catabolic process (1); D-alanine catabolic process (1)
